Disease: intrahepatic cholangiocarcinoma
Species: Homo sapiens
Database: Alliance of Genome Resources disease annotations
Description: A cholangiocarcinoma that arises from the intrahepatic bile duct epithelium in any site of the intrahepatic biliary tree.
Identifier: DOID:4928
Synonyms: intrahepatic bile duct carcinoma; peripheral cholangiocarcinoma
Parent terms: is a cholangiocarcinoma
Child terms with annotated genes: Klatskin's tumor (5)
Evidence codes: IAGP association of genotype and phenotype; IEA electronic annotation; IEP expression pattern

Associated genes (26):
- MIR200B (microRNA 200b): marker, IEP PMID:27685844
- BRAF (B-Raf proto-oncogene, serine/threonine kinase): implicated, IAGP PMID:24139215 | implicated via orthology, IEA based on Braf (Rno)
- BECN1 (beclin 1): marker, IEP PMID:30849962
- LRP1B (LDL receptor related protein 1B): implicated, IAGP PMID:33014052
- RUNX1 (RUNX family transcription factor 1): marker, IEP PMID:31015363
- ARID1A (AT-rich interaction domain 1A): marker, IEP PMID:31665232; IEP PMID:27433094; IEP PMID:30849962
- MIR221 (microRNA 221): marker, IEP PMID:27685844
- FUT1 (fucosyltransferase 1 (H blood group)): marker, IEP PMID:34558839
- MIR152 (microRNA 152): marker, IEP PMID:28921383
- FASLG (Fas ligand): marker, IEP PMID:11003620
- KRAS (KRas proto-oncogene, GTPase): implicated via orthology, IEA based on Kras (Mmu) | implicated, IAGP PMID:24139215
- BAP1 (BRCA1 associated deubiquitinase 1): marker, IEP PMID:27864835
- LCN2 (lipocalin 2): implicated via orthology, IEA based on Lcn2 (Rno) | marker, IEP PMID:24939880
- FUT2 (fucosyltransferase 2 (H blood group)): marker, IEP PMID:34558839
- TEP1 (telomerase associated protein 1): marker, IEP PMID:10498642
- RNF43 (ring finger protein 43): marker, IEP PMID:26980022
- IDH2 (isocitrate dehydrogenase (NADP(+)) 2): implicated, IAGP PMID:22824796
- SMAD4 (SMAD family member 4): marker, IEP PMID:16917866; IEP PMID:23981608
- FAS (Fas cell surface death receptor): marker, IEP PMID:11003620
- PTEN (phosphatase and tensin homolog): marker, IEP PMID:24796583
- HSP90AA1 (heat shock protein 90 alpha family class A member 1): marker, IEP PMID:24796583
- HSP90AB1 (heat shock protein 90 alpha family class B member 1): marker, IEP PMID:24796583
- PBRM1 (polybromo 1): marker, IEP PMID:27864835
- MIR21 (microRNA 21): marker, IEP PMID:27685844
- TERC (telomerase RNA component): marker, IEP PMID:10498642
- FOXP3 (forkhead box P3): implicated via orthology, IEA based on Foxp3 (Rno)

Shown not to apply (1):
- IDH1 (isocitrate dehydrogenase (NADP(+)) 1): not implicated, IAGP PMID:26245674

Further genes annotated to more specific terms (3):
KMT2C, GATA6, PREX2
